# Grand Mal Status Epilepticus

Organism: Homo sapiens
Source: DisGeNET, all sources
Class: Disease or Syndrome

Score 0.3 or more (67):
- ANK3 (ankyrin 3)
- AQP4 (aquaporin 4)
- ATP2A2 (ATPase sarcoplasmic/endoplasmic reticulum Ca2+ transporting 2)
- BDNF (brain derived neurotrophic factor)
- CASP1 (caspase 1)
- CASP3 (caspase 3)
- CASP8 (caspase 8)
- CAT (catalase)
- CD40 (CD40 molecule)
- CDH2 (cadherin 2)
- CCR3 (C-C motif chemokine receptor 3)
- CCR7 (C-C motif chemokine receptor 7)
- CCR8 (C-C motif chemokine receptor 8)
- ABCC2 (ATP binding cassette subfamily C member 2)
- CNR1 (cannabinoid receptor 1)
- CRH (corticotropin releasing hormone)
- DMD (dystrophin)
- EIF2S1 (eukaryotic translation initiation factor 2 subunit alpha)
- EPO (erythropoietin)
- PTK2B (protein tyrosine kinase 2 beta)
- FOS (Fos proto-oncogene, AP-1 transcription factor subunit)
- GAP43 (growth associated protein 43)
- GDNF (glial cell derived neurotrophic factor)
- CCR10 (C-C motif chemokine receptor 10)
- GRIA2 (glutamate ionotropic receptor AMPA type subunit 2)
- GRM1 (glutamate metabotropic receptor 1)
- GRM5 (glutamate metabotropic receptor 5)
- HMOX1 (heme oxygenase 1)
- HSPB1 (heat shock protein family B (small) member 1)
- IL1RN (interleukin 1 receptor antagonist)
- JUN (Jun proto-oncogene, AP-1 transcription factor subunit)
- JUNB (JunB proto-oncogene, AP-1 transcription factor subunit)
- JUND (JunD proto-oncogene, AP-1 transcription factor subunit)
- KCNMA1 (potassium calcium-activated channel subfamily M alpha 1)
- LAMP2 (lysosome associated membrane protein 2)
- MEF2C (myocyte enhancer factor 2C)
- NGF (nerve growth factor)
- NOS1 (nitric oxide synthase 1)
- NOS2 (nitric oxide synthase 2)
- NTF3 (neurotrophin 3)
- NTRK2 (neurotrophic receptor tyrosine kinase 2)
- NTRK3 (neurotrophic receptor tyrosine kinase 3)
- EIF2AK2 (eukaryotic translation initiation factor 2 alpha kinase 2)
- PTGS2 (prostaglandin-endoperoxide synthase 2)
- RET (ret proto-oncogene)
- SCN8A (sodium voltage-gated channel alpha subunit 8)
- CCL2 (C-C motif chemokine ligand 2)
- CCL3 (C-C motif chemokine ligand 3)
- SLC8A1 (solute carrier family 8 member A1)
- SLC8A3 (solute carrier family 8 member A3)
- SNTA1 (syntrophin alpha 1)
- SRC (SRC proto-oncogene, non-receptor tyrosine kinase)
- SSTR1 (somatostatin receptor 1)
- SSTR2 (somatostatin receptor 2)
- SSTR3 (somatostatin receptor 3)
- SSTR4 (somatostatin receptor 4)
- SSTR5 (somatostatin receptor 5)
- TNF (tumor necrosis factor)
- VEGFA (vascular endothelial growth factor A)
- PDXK (pyridoxal kinase)
- KCNK5 (potassium two pore domain channel subfamily K member 5)
- BECN1 (beclin 1)
- EIF2AK3 (eukaryotic translation initiation factor 2 alpha kinase 3)
- CCR9 (C-C motif chemokine receptor 9)
- PNPO (pyridoxamine 5'-phosphate oxidase)
- SLC12A5 (solute carrier family 12 member 5)
- CCR2 (C-C motif chemokine receptor 2)

Score 0.1 to 0.3 (1):
ABCB1

Score below 0.1, mostly text-mined (7):
- ALB (albumin)
- CHRNA4 (cholinergic receptor nicotinic alpha 4 subunit)
- CPT2 (carnitine palmitoyltransferase 2)
- IL1B (interleukin 1 beta)
- NPPB (natriuretic peptide B)
- SCN1A (sodium voltage-gated channel alpha subunit 1)
- TNNI3 (troponin I3, cardiac type)

UMLS: C0311335
